Gene set: BODY MASS INDEX X SEX X AGE INTERACTION (4DF TEST)
Species: Homo sapiens
Database: Enrichr library GWAS Catalog 2025
Set type: genes mapped to variants associated with a trait
Resource: https://www.ebi.ac.uk/gwas

Genes (89):
VTI1A, FPGT-TNNI3K, CHD9, CBLC, GRB14, ALKAL2, AKIP1, RELB, AKTIP, ERICH3, MC3R, SNTG2, TYW3, TOMM40, KLC3, NEGR1, ERCC1, SH3YL1, APOC1, MC4R, TMEM18, EFR3B, MAS1, RASAL2, SLC22A1,
RIC3, ACP1, APOE, CRYZ, TUB, CLPTM1, NCOA1, EXOC3L2, DNAJC27, BCAM, MARK4, TRIM66, SLC22A2, BCL3, CKM, POMC, FPGT, COBLL1, SPMIP7, CEACAM20, ADCY3, STK33, CBLN4, ZNF180, IGF2R,
DDC, IRX3, TMEM9B, TNNI3K, LPA, GEMIN7, CLASRP, ZNF229, CENPO, PVR, TCF7L2, FIGNL1, HNF4G, EIF3F, ZPBP, FTO, SLC22A3, COBL, BLOC1S3, SCN3A, LRRIQ3, GRB10, ASCL3, IKZF1, DTNB,
RPGRIP1, LMO1, RPL27A, DNMT3A, NECTIN2, PTRHD1, SEC16B, SLC38A11, PLG, DENND2B, IGSF23, PMAIP1, CADM1, PPP1R37
